# WIZ (WIZ zinc finger)

Organism: Homo sapiens
Source: ChEA3 tissue library, liver
Content: genes co-expressed with the factor in samples of this tissue

Co-expressed genes (300):
BTBD2, ZNF282, CIC, SCAF1, ZNF865, SAMD4B, PPP1R37, MAP3K10, PTPN23, ZNF777, CACTIN, CARM1, TNRC18, HNRNPUL1, SETD1A, INTS1, MAP2K7, CAPN15, ATF6B, GSK3A, BICRA, PIP5K1C, EVI5L, ZNF579, MBD3,
DCTN1, ZNF628, AGAP3, DVL1, PCNX3, TAOK2, STRN4, ZBTB12, PIAS4, FBRSL1, FBRS, BAG6, PAK4, ZNF598, ZNF213, KHSRP, ZDHHC8, PIK3R2, IRF2BP1, NCKAP5L, ENTREP3, TRAF7, ERF, REXO1, CRTC1,
BRD4, U2AF2, TNPO2, DNAAF5, CPSF1, SLC12A9, CHERP, RAI1, ANO8, TAF6, TBC1D10B, DCAF15, TFE3, TSC2, NACC1, DOT1L, SMARCA4, MED15, RP11-958N24.1, AXIN1, DMWD, MAP2K2, DHX34, SH3GL1, SYMPK,
MYO9B, MARK4, ATXN2L, XAB2, EPN1, ZNF358, AP5Z1, RFX1, CENPB, PKD1, POLRMT, CCDC97, AP2A1, GNA11, MYPOP, LZTR1, SMPD4, GNB2, GAK, PPP1R12C, MINK1, SIX5, SCRIB, PLBD2, PKD1P1,
SIN3B, CTB-50L17.10, RP11-1212A22.1, AP3D1, MED25, SCAMP4, ZNF142, RNF44, SACK1H, ZNF319, PNPLA6, CSNK1G2, MEX3D, PACS2, POM121C, CAPNS1, GMEB2, PIEZO1, ARHGEF18, POM121, PPP6R1, PLOD3, SMG5, ARHGDIA, C19orf47,
UPF1, ZNF787, AKT1S1, DDX54, CUEDC1, SBF1, MLLT1, MEN1, DVL3, ZC3H7B, MED26, PTBP1, TIGD5, PKN1, CIZ1, MED22, FOXP4, NR2F6, SAP130, HNRNPUL2-BSCL2, CC2D1A, PRRC2A, CLCN7, SF3A2, ZNF783,
SART1, MEGF8, SH3BP5L, TTYH3, MAU2, CTBP1, RAVER1, ATP13A1, AKT2, CHST14, HOMER3, LZTS2, BRF1, ARHGEF11, PKD1P6, PPAN-P2RY11, ANKRD11, MAP3K11, NELFB, LEMD2, ZC3H4, BORCS8-MEF2B, APC2, CNOT12, LIMK1,
ANAPC2, PWWP2B, ZBTB22, BRPF3, RABEP2, FGFRL1, DYRK1B, TEAD3, FAAP100, MGRN1, REPIN1, PHRF1, ABCD1, TRIM28, ZMIZ2, SIPA1L3, ZNF512B, MED16, RANBP3, RAB35, RBM15B, FBXO46, GIGYF1, ZBTB47, MTA1,
GOLGA2, UNKL, VARS1, GNA12, CNOT3, FLYWCH1, TBKBP1, ZNF646, AHDC1, TMEM201, SF1, FIZ1, HSF1, CSNK1D, INPP5E, SH2B1, DENND4B, STK36, FGD1, DGCR2, PDAP1, TSSK6, ZNF219, SBNO2, MTSS2,
MXD4, RPTOR, ZNF784, KLC2, TMEM94, ANKRD52, HCFC1, ZC3H18, PLEC, TMEM259, FASTK, BCL9, ZNF768, ZFAND3, TLE5, KRABD3, ABHD16B, LTBP3, BCL9L, PRX, RPAP1, SSBP4, RPL28, SETD1B, B4GALT2,
PATZ1, EHMT2, FZR1, PLEKHM2, BRAT1, INPPL1, RPS6KA4, SGTA, MIB2, ZNF335, PYGO2, SLC38A10, GATAD2A, SEMA4C, TAF4, SKI, PPARD, MEX3A, HS6ST1, PLPPR2, ZSWIM4, KLF16, USF2, MED24, SCX,
DOCK6, SYDE1, NPLOC4, WDR6, GTF2F1, ARHGEF17, RTEL1, CCDC71, CABIN1, MEF2D, MYBBP1A, DAB2IP, TBC1D9B, RNF40, SIRT6, ATXN7L3, NCLN, NDOR1, BAHCC1, GLIS2, MICALL1, FBXL19, IPO13, MIER2, DGKZ
